MP:0001145 abnormal male reproductive system morphology
Mus musculus, Enrichr library MGI Mammalian Phenotype 2017

Set type: genes associated with a phenotype

Genes (40):
Ar, Arid5b, Atm, Bmp4, Camk4, Cdk2, Cdk4, Cdkn1c, Cyp19a1, Dmtf1, Fgf10, Fhl5, Fkbp4, Foxp3, Gnrh1, Gnrhr, Hsd17b4, Insl3, Kiss1, Kiss1r, Kit, Lhb, Lhcgr, Lhx1, Lhx9,
Ncoa1, Nog, Phf13, Prokr2, Rad51c, Rln1, Rxfp1, Safb, Serpina5, Slc22a5, Smad1, Sox8, Spo11, Sycp1, Sycp2
